# cyclic purine nucleotide metabolic process (GO:0052652)

Organism: Caenorhabditis elegans
Source: WormEnrichr library GO Biological Process 2018
Set type: genes annotated to a Gene Ontology biological process

Genes (28):
acy-4, daf-11, gcy-1, gcy-11, gcy-12, gcy-13, gcy-14, gcy-15, gcy-17, gcy-18, gcy-19, gcy-2, gcy-20, gcy-21, gcy-22, gcy-23, gcy-25, gcy-27, gcy-28, gcy-29, gcy-3, gcy-4, gcy-5, gcy-6, gcy-7,
gcy-8, gcy-9, odr-1
